Organism: Rattus norvegicus
Source: miEAA, GO Annotations indirect mature

microRNAs (1):
rno-miR-200a-3p

microRNA set: Scrib-APC-beta-catenin complex (GO:0034750)
